Organism: Homo sapiens
Source: Enrichr library Rummagene transcription factors
Set type: gene sets mined from supplementary tables of open-access papers
Resource: https://rummagene.com/

Genes (10):
- BIRC2 (baculoviral IAP repeat containing 2)
- CACNA1D (calcium voltage-gated channel subunit alpha1 D)
- DRD5 (dopamine receptor D5)
- HTR4 (5-hydroxytryptamine receptor 4)
- ITGB1 (integrin subunit beta 1)
- MAP2K1 (mitogen-activated protein kinase kinase 1)
- NPR1 (natriuretic peptide receptor 1)
- PLA2G4A (phospholipase A2 group IVA)
- RPS6KA3 (ribosomal protein S6 kinase A3)
- SLC4A2 (solute carrier family 4 member 2)

Gene set: PMC3102637-1471-2105-12-99-S2.XLSX-11 Sigpathways In AA P 0 001-Unnamed 61 TEAD1
Study: PMC3102637
